Organism: Mus musculus
Source: miEAA, miRBase Seed family mature

microRNAs (1):
- mmu-miR-448-3p

microRNA set: UGCAUAU
